GO term: cGAS/STING signaling pathway
Species: Sus scrofa
Database: Gene Ontology annotations
Description: The series of molecular signals initiated by the binding of a double-stranded DNA or RNA from another organism to cytosolic cyclic GMP-AMP (cGAMP) synthase (cGAS) that activates innate immune responses through production of the second messenger cGAMP, which activates the adaptor STING.
Identifier: GO:0140896
Parent terms: is a cytoplasmic pattern recognition receptor signaling pathway
Aspect: biological process
Evidence codes: IEA electronic annotation; ISS sequence or structural similarity

Genes annotated directly (3):
- STING1 (stimulator of interferon response cGAMP interactor 1): involved in, ISS; IEA
- DDX41 (DEAD-box helicase 41): involved in, IEA
- CGAS (cyclic GMP-AMP synthase): involved in, ISS; IEA
